Organism: Homo sapiens
Source: ChEA3 tissue library, brain
Content: genes co-expressed with the factor in samples of this tissue

Co-expressed genes (300):
GDPGP1, KCNJ2, LRRC69, RPS6KA6, KCNJ15, NABP1, CNNM2, PLEKHA3, USP8, SHOX, KCNJ3, CTD-2062F14.2, RPSAP48, SP100, TNFSF13B, GBP1P1, ZNG1C, RP11-38O23.4, CYP3A5, PDGFA, MARVELD2, CFAP251, ZNF121, ZNF302, HNRNPA1P54,
ATAD3C, BTBD9, NPM1P40, FGF23, GRAMD4P3, PPM1N, HLA-DQA1, BTN3A2, PGM5P2, LCMT2, KLLN, CD47, ZNF26, LMOD3, PRRG3, SAG, SINHCAFP3, DNMT3A, PCDHGA10, ADAMTSL3, CHST12, KAT7, RP4-659I19.1, BTBD7P1, IGHV3-38,
ZNF688, TRIM72, RP11-713P14.1, SPG7, NCALD, KLK15, ZBTB20, RP4-539M6.18, AC006509.7, RAB12, OPTC, C2orf69P1, ANKRD36B, NEUROD2, PGBD4, ME2, CHST5, SLITRK5, APOOL, NEDD4L, SRGAP1, BMPR1B, MSR1, MTHFD2P1, SULT1B1,
ANKRD20A1, HEPACAM, PPARA, MOCS1P1, RPS6KA5, RICTOR, RP11-113I24.1, SCYL3, SPATA4, SPINK9, MAFF, PDK1, IGHEP2, SLC2A4, ITGAX, MYLK3, BCDIN3D, SCIN, RP11-154D6.2, FAM228B, PAQR7, EMX2, MLLT3, CLN5, TMEM212,
KCNK6, ANKRD36C, PCNX2, RNF168, MACC1, RP11-484L7.1, TCAF2, KLRD1, NT5DC4, EMP2, EBLN2, TNFRSF9, PTGIR, PCDHB1, YIPF4, CTSE, DPPA4, SLC35A3, ANKRD20A5P, AHI1, ZNF557, PIAS2, SLC25A45, RBM25, MARCKSL1P2,
SHISA9, PNISR, CA5A, ZNF333, LPIN3, ANKRD36, CYSLTR1, SULT1A1, BP-2168N6.1, MIXL1, GMFB, CADM1, IKZF3, METTL21A, TRIM38, PARD6B, GBP4, ARR3, KCNE4, RASEF, PAN3, FFAR2, SPP2, SLITRK4, NAALADL2,
SGK3, GSTO2, ZC3H11D, TBC1D8B, PCNX4, TOGARAM2, SDCCAG8, STRN3, STK3, SENP7, SYT14, CWF19L2, RPL23AP10, POLR2J3, MGAT4C, ZNHIT1, CCDC122, EML6, HIF3A, C2orf81, SLC25A48, GALR1, KIAA1328, ABCA9, ZNF793,
KYNU, NOG, AC002429.5, LRRIQ1, ZNF493, WTIP, RP11-170N16.2, CFAP69, WDPCP, GABPB2, IRF2BPL, SP110, MPV17L, TNRC6B, BAZ2B, RP11-316K19.3, RBMS3, PAQR9, SYCP2, TMEM192, SPATA17, ZNF226, HTN1, SLC4A1, CENPC,
ZNF665, NBPF9, TLCD2, ZBTB8B, REXO1L1P, ANKRD20A3P, TTC39B, RNPC3, CACNA1D, FSIP2, FADS3, DAAM1, ANKRD26, GLB1L3, RP1-296G17.3, PER2, SLFN12L, RP11-536C10.3, CEP290, FEM1A, MIX23, RP11-354K4.1, ANKRD20A2P, KPNA5, GPR85,
RBM22P2, LIPH, CIART, FRK, NKX3-1, CICP27, PYDC2, NMD3, SLC25A37, INTS6, KCNG4, TNFAIP8, SPTLC3, ORC6, KLRK1, ANKRD12, CRX, CCDC144BP, TCF23, F2RL3, GCC2, PEAK1, ADH4, NME7, CXCL14,
ZC3H8, ANKRD18CP, HNF4A, C2CD3, MAB21L3, LRTM1, C5orf63, LPAR4, SREK1, GPR35, RP5-994D16.11, ODF2L, CA5B, C5AR2, ASTN2, CCDC144A, FOXH1, CCDC171, DYNC2I1, MTO1, PLA2G4C, MSX1, TBC1D32, ADGRD2, ERO1A,
SACK1F, ADAM32, OR12D3, CDKL1, PDE4C, LIN52, ZBTB8A, TMEM45A, RP11-229P13.2, MAST4, CCBE1, RP11-32A1.2, NEDD4, ANKRD18A, TMEM68, PLD5, RP11-331H2.3, KCNMB1, PKD1L2, DAW1, RP11-749H20.3, FBXO15, INO80C, CFAP54, Z97634.3

Transcription factor: FOXP1 (forkhead box P1)
